Organism: Arabidopsis thaliana
Source: Gene Ontology annotations
Aspect: biological process
Evidence codes: IEP expression pattern; IMP mutant phenotype

Genes annotated directly (5):
- COP1 (Transducin/WD40 repeat-like superfamily protein): acts upstream of or within, IMP PMID:16829591
- CYP711A1 (cytochrome P450, family 711, subfamily A, polypeptide 1): acts upstream of or within, IEP PMID:16387852
- HCT (hydroxycinnamoyl-CoA shikimate/quinate hydroxycinnamoyl transferase): acts upstream of or within, IMP PMID:17237352
- HY5 (Basic-leucine zipper (bZIP) transcription factor family protein): acts upstream of or within, IMP PMID:16829591
- MYC2 (Basic helix-loop-helix (bHLH) DNA-binding family protein): acts upstream of or within, IEP PMID:17616737

Further genes annotated to more specific terms (7):
- GL3 (basic helix-loop-helix (bHLH) DNA-binding superfamily protein)
- TT8 (basic helix-loop-helix (bHLH) DNA-binding superfamily protein)
- MYB11 (myb domain protein 11)
- MYB12 (myb domain protein 12)
- ANK6 (Ankyrin repeat family protein)
- MYB111 (myb domain protein 111)
- PAP1

GO term: positive regulation of flavonoid biosynthetic process
Any process that activates or increases the frequency, rate or extent of the chemical reactions and pathways resulting in the formation of flavonoids.
Identifier: GO:0009963
Synonyms: positive regulation of flavonoid anabolism; positive regulation of flavonoid biosynthesis; positive regulation of flavonoid formation; positive regulation of flavonoid synthesis; up regulation of flavonoid biosynthetic process; up-regulation of flavonoid biosynthetic process
Parent terms: is a positive regulation of biosynthetic process; is a regulation of flavonoid biosynthetic process
Regulates: positively regulates flavonoid biosynthetic process
Child terms with annotated genes: positive regulation of anthocyanin biosynthetic process (4); positive regulation of flavonol biosynthetic process (3)
